Compound: semustine
Species: Homo sapiens
Database: DSigDB
Evidence: ChEMBL activity

Targets (1):
- ALDH1A1 (aldehyde dehydrogenase 1 family member A1): Potency 12589.3 nM
